# contractures

Organism: Homo sapiens
Source: Harmonizome dataset GeneRIF Biological Term Annotations
Set type: biological term
Association: gene-biological term associations from literature-supported statements describing functions of genes
Measurement: association by literature curation

Prolonged shortening of the muscle or other soft tissue around a joint, preventing movement of the joint. (Experimental Factor Ontology, EFO_0003899)

Genes (10):
TRPV4, LMNA, RYR1, PLOD2, TNNI2, COL6A2, SAMHD1, DNM2, FKBP10, COL6A1
